NFE2 (nuclear factor, erythroid 2)
Homo sapiens, ChEA3 tissue library, colon

Content: genes co-expressed with the factor in samples of this tissue

Co-expressed genes (300):
FUT7, SPI1, NFAM1, GLT1D1, FGR, LRRC25, MYO1F, FPR1, WAS, CXCR1, S1PR4, APBB1IP, OSCAR, C19orf38, NCF2, ARRB2, FGD3, ADAM8, ITGB2, MNDA, RGS19, SELPLG, HCK, LST1, ALOX5,
ICAM3, BIN2, PSTPIP1, PIK3CD, SELL, SIGLEC5, NCF1B, CYTH4, CMTM2, RASGRP4, GPSM3, RP4-669L17.8, FOLR3, FMNL1, RGS14, HRH2, CXCR2, ARHGAP9, ADGRG3, NCF1C, FRAT1, VNN2, TREML2, CORO1A, CFP,
LILRA6, C11orf21, ITGAM, OLIG1, NCF1, TMEM71, TSPAN32, LILRB3, ABTB1, SLC25A37, TNFRSF10C, ARHGAP25, GPR27, ZNF467, DPEP2, ZDHHC18, R3HDM4, LILRA2, SIRPB1, SAP25, GCA, ARHGAP30, ATG16L2, LSP1, HK3,
RIPOR2, S100A9, C16orf54, RNF166, LLNLF-173C4.1, P2RY13, PGLYRP1, CLEC12A, DOK3, PTPN6, LLNLF-173C4.2, ALPL, FAM157A, PRAM1, PLCB2, PILRA, VSIR, NOD2, NCF4, CSF3R, SIRPB2, ITGAX, AC018755.18, ROPN1L, RP11-1094M14.8,
THEMIS2, ARHGAP45, LIMD2, FCGR3A, MYO1G, TLR8, JAML, SIGLEC9, HLA-C, GMFG, NLRC4, ADGRE5, MMP25, OR52K3P, SLC46A2, LPAR2, FAM78A, CLEC4A, RP11-34P13.15, FCGR1BP, PADI4, FES, CDC42SE1, IL17RA, LRRK2,
LILRA5, RP11-229P13.27, PHOSPHO1, GATA1, RAC2, ARHGDIB, PTCRA, CD37, ARAP1, TRAV8-1, TBC1D10C, RGS18, ADGRE3, FFAR2, AGER, LILRB2, LINGO3, ITGAL, RASGRP2, FYB1, CSTA, TRBV7-9, CX3CR1, KCNAB2, LCP1,
TRAV14DV4, TREML1, PPM1M, IFITM2, RAB37, CCR3, CD300C, TRBV4-1, RIN3, FCN1, LILRA1, HAL, TRAF3IP3, HLA-E, TIPE2, FRAT2, TRGC1, TRAT1, TMEM121B, CEACAM4, GZMM, GPR25, RP4-576H24.2, SLC11A1, CLEC12B,
CD300A, LAT2, ARHGEF1, STK10, DOK2, ARMH1, TRBV6-6, NRGN, ANKRD13D, VAV1, LCK, GYPC, GRAP2, RP11-321E2.5, EVI2B, YPEL3, TUBB1, SH2D1B, PARVG, LAPTM5, SIPA1, MOB3A, CDKN2D, CPPED1, SH2B2,
TRAV12-2, SLA, SH2D3C, LTB, NTNG2, CLEC4D, SNX20, LY6G6F, GP9, SASH3, NLRP1, GIMAP4, TRAV8-4, HCLS1, SHKBP1, TRGC2, MLC1, XKR8, NME8, ALOX5AP, LYL1, ACRBP, CSF2RB, TRAV21, PPBP,
KLRF1, TRAV12-1, SOFU1, GAPT, CTSW, ITGB7, CD53, TLR5, DEF6, LRCH4, IL2RB, LYN, TRDC, C3orf86P, RP11-206L10.2, S1PR5, PIK3R5, SEMA4D, EVI2A, HCG4P11, RHOG, SUSD3, CRIP3, PRKCB, TRGV9,
RP11-430K21.2, S100A8, PTAFR, EOMES, RASSF5, CCM2, GLIPR2, FCMR, IRF5, LAT, SIRPD, APOBEC3A, TRBV6-1, RASAL3, ACAP1, TRGV10, STX11, CD6, GIMAP7, CD40LG, MATK, GIMAP1-GIMAP5, TBX21, MAP3K7CL, RARA,
AQP9, HVCN1, TRBV21-1, CD300LF, PCP2, FCRL6, TMC8, GMIP, JAK3, IPCEF1, PTPRC, FCGR1CP, HLA-B, P2RY8, TRBC2, MAL, PREX1, TCF7, CD3D, MEFV, CEACAM3, NCR3, AGAP2, CXorf65, CLEC7A
